microRNA set: Rrnad1
Species: Mus musculus
Database: miEAA, miRTarBase mature

microRNAs (3):
mmu-miR-3097-3p, mmu-miR-3071-5p, mmu-miR-717
